# GO0032059 bleb

Organism: Homo sapiens
Source: miEAA, miRWalk GO mature

microRNAs (21):
- hsa-miR-1-3p
- hsa-miR-10a-5p
- hsa-miR-124-3p
- hsa-miR-125a-5p
- hsa-miR-133a-3p
- hsa-miR-146a-5p
- hsa-miR-148b-3p
- hsa-miR-149-5p
- hsa-miR-150-5p
- hsa-miR-16-5p
- hsa-mir-186
- hsa-miR-186-5p
- hsa-miR-192-5p
- hsa-miR-200c-3p
- hsa-miR-21-5p
- hsa-miR-34a-5p
- hsa-miR-378a-5p
- hsa-miR-423-5p
- hsa-miR-484
- hsa-miR-584-5p
- hsa-miR-92a-3p
